alacrima, achalasia, and impaired intellectual development syndrome
Homo sapiens, Alliance of Genome Resources disease annotations

A congenital disorder of glycosylation characterized by onset in infancy of alacrima, achalasia, and impaired intellectual development without adrenal insufficiency that has material basis in homozygous or compound heterozygous mutation in the GMPPA gene on chromosome 2q35.

Identifier: DOID:0112321
Synonyms: AAMR; ALACRIMA, ACHALASIA, AND INTELLECTUAL DISABILITY SYNDROME; alacrima, achalasia, and mental retardation syndrome; GMPPA-RELATED CONDITION
Parent terms: is a autosomal recessive disease; is a intellectual disability; is a syndrome; is a congenital disorder of glycosylation; is a Alacrima; is a Familial Esophageal Achalasia; is a Congenital Alacrima
Evidence codes: IAGP association of genotype and phenotype; IEA electronic annotation

Associated genes (1):
- GMPPA (GDP-mannose pyrophosphorylase A): implicated, IAGP | implicated via orthology, IEA based on Gmppa (Mmu)
